protein localization to postsynaptic membrane (GO:1903539)
Mus musculus, miEAA, GO Annotations indirect mature

microRNAs (5):
mmu-miR-24-3p, mmu-miR-204-5p, mmu-miR-425-5p, mmu-miR-15a-5p, mmu-miR-34b-5p
